# MEASLES VACCINE

Organism: Homo sapiens
Source: DGIdb

Targets (4):
- HLA-B (major histocompatibility complex, class I, B): PharmGKB
- HLA-DQA1 (major histocompatibility complex, class II, DQ alpha 1): PharmGKB
- TLR3 (toll like receptor 3): PharmGKB
- HLA-DRB1 (major histocompatibility complex, class II, DR beta 1): PharmGKB
